GO term: positive regulation of microvillus assembly
Species: Mus musculus
Database: Gene Ontology annotations
Description: Any process that activates or increases the frequency, rate or extent of microvillus assembly.
Identifier: GO:1903698
Synonyms: up regulation of microvillus assembly; up-regulation of microvillus assembly; upregulation of microvillus assembly
Parent terms: is a regulation of microvillus assembly; is a positive regulation of plasma membrane bounded cell projection assembly
Regulates: positively regulates microvillus assembly
Aspect: biological process
Evidence codes: IEA electronic annotation; ISO sequence orthology

Genes annotated directly (1):
- Tnik (TRAF2 and NCK interacting kinase): involved in, ISO

Genes annotated directly: involved in, IEA; ISO (4):
- Rapgef2 (Rap guanine nucleotide exchange factor (GEF) 2)
- Rap2a (RAS related protein 2a)
- Rapgef6 (Rap guanine nucleotide exchange factor (GEF) 6)
- Stk26 (serine/threonine kinase 26)
